# proline transport

Organism: Saccharomyces cerevisiae S288C
Source: Gene Ontology annotations
Aspect: biological process
Evidence codes: IBA biological aspect of ancestor; IDA direct assay; IMP mutant phenotype

The directed movement of proline, pyrrolidine-2-carboxylic acid, into, out of or within a cell, or between cells, by means of some agent such as a transporter or pore.

Genes annotated directly (4):
- PUT4 (proline permease PUT4): involved in, IDA PMID:10654085
- AVT1 (Avt1p): involved in, IMP PMID:27246536; IBA
- NPR2 (nitrogen permease regulating protein NPR2): involved in, IMP PMID:7867803
- AVT3 (Avt3p): involved in, IMP PMID:27246536

Identifier: GO:0015824
Parent terms: is a neutral amino acid transport; is a L-amino acid transport
